# spermatogenic failure 55

Organism: Rattus norvegicus
Source: Alliance of Genome Resources disease annotations
Evidence codes: IEA electronic annotation

A spermatogenic failure characterized by male infertility due to asthenozoospermia, with severely reduced sperm motility that has material basis in homozygous or compound heterozygous mutation in the SPAG17 gene on chromosome 1p12.

Associated genes (1):
- Spag17 (sperm associated antigen 17): implicated via orthology, IEA based on SPAG17 (Hsa)

Identifier: DOID:0112337
Synonyms: SPAG17-RELATED CONDITION; SPGF55
Parent terms: is a autosomal recessive disease; is a spermatogenic failure
